ccr3 signaling in eosinophils
Homo sapiens, Harmonizome dataset Biocarta Pathways

Link: http://cgap.nci.nih.gov/Pathways/BioCarta/h_CCR3Pathway
Set type: pathway
Association: protein-pathway associations from curated pathways
Measurement: association by literature curation

Genes (23):
- PIK3C2G (phosphatidylinositol-4-phosphate 3-kinase catalytic subunit type 2 gamma)
- PLCB1 (phospholipase C beta 1)
- GNGT1 (G protein subunit gamma transducin 1)
- ROCK2 (Rho associated coiled-coil containing protein kinase 2)
- PTK2 (protein tyrosine kinase 2)
- MAPK3 (mitogen-activated protein kinase 3)
- GNB1 (G protein subunit beta 1)
- DECR1 (2,4-dienoyl-CoA reductase 1)
- MYL2 (myosin light chain 2)
- MAPK1 (mitogen-activated protein kinase 1)
- LIMK1 (LIM domain kinase 1)
- GNAQ (G protein subunit alpha q)
- CCR3 (C-C motif chemokine receptor 3)
- MAP2K1 (mitogen-activated protein kinase kinase 1)
- RAF1 (Raf-1 proto-oncogene, serine/threonine kinase)
- PRKCB (protein kinase C beta)
- PRKCA (protein kinase C alpha)
- HRAS (HRas proto-oncogene, GTPase)
- CCL11 (C-C motif chemokine ligand 11)
- CFL1 (cofilin 1)
- PPP1R12B (protein phosphatase 1 regulatory subunit 12B)
- RHOA (ras homolog family member A)
- GNAS (GNAS complex locus)
